# cytolytic granule membrane

Organism: Bos taurus
Source: Gene Ontology annotations
Aspect: cellular component
Evidence codes: IEA electronic annotation; ISS sequence or structural similarity

The lipid bilayer surrounding the cytolytic granule.

Genes annotated directly (4):
- ARL8B (ADP ribosylation factor like GTPase 8B): located in, IEA; ISS
- LAMP1 (lysosomal associated membrane protein 1): located in, IEA; ISS
- STXBP2 (syntaxin binding protein 2): is active in, IEA
- NKG7 (natural killer cell granule protein 7): located in, ISS; IEA

Identifier: GO:0101004
Parent terms: is a lysosomal membrane; part of cytolytic granule
